ZSCAN2 (zinc finger and SCAN domain containing 2)
Homo sapiens, ChEA3 tissue library, breast

Content: genes co-expressed with the factor in samples of this tissue

Co-expressed genes (300):
ZNF766 IDO2 CNR2 ZNF396 ZNF665 MS4A10 C2orf81 ZNF483 NANOG FBXW10 ZNF850 CA5A ZFP14 FCAR RP11-2I17.1 AC110926.4 ACBD7 PLCXD1 CTD-2245F17.3 RPS6P20 FAM9B NMNAT1 RSPH10B2 NDST3 TCF23
C5AR2 VSIG1 ZNF726 ZNF556 METTL2B ZIM3 VWA5B1 DAPK2 SLC36A2 USHBP1 RP11-231P20.2 ZDHHC24 CA14 AP006285.1 AP006285.2 ZNF8 HYKK RPS6KA5 BNIP3P37 RP5-859M6.1 RP11-307A17.2 CACNG8 GMEB1 HAMP ZNF90P3
LRRC57 DDX25 OLA1P3 RP11-804M7.1 ZNF283 SWSAP1 LRRC19 MORN3 SAG ABHD18 ZNF554 FAM153B MAP3K15 CHST6 GPR82 RP11-570L14.1 MRPS17P1 CCL16 ZNF674 RP11-124D2.7 WDR17 ATP1A4 LRTOMT ZBTB25 HAP1
CLNK ZNF793 GTF2IP7 KIF6 CTD-2521M24.4 RP11-339B9.1 PRKN AC136289.1 PSPN MSANTD1 TMEM68 TLCD3B SLC35E3 ATCAY ZNF383 RP11-169L17.3 SPACA9 DACT3 AICDA H2BC26 IHO1 RP1-296G17.3 RIPPLY3 RAD51D MTO1
RP11-77H9.1 OPA3 DNAL1 SEC14L6 KIAA1958 ABRAXAS1 GABPB2 ZNF765 MTFMT ZNF431 RILPL2 ZNF713 ARIH2OS RP11-266I3.1 EFCAB11 TSLIG3C DHODH HYAL4 IZUMO1 TYRO3 STMND1 RP11-111M22.2 FBXO36 GEMIN6 ZNF429
TVP23C FAM221A OR7D2 TMEM116 KIR3DX1 NIM1K PRND SLC19A4P BNIP3P28 ZNF684 EXD1 DDX50P1 OLA1P2 RBM23 RP11-617J18.1 DNAI4 ZNF774 ZNF549 UQCRHL ZNF813 ZNF321P XPNPEP3 MRNIP RP11-58E21.1 AGBL4
CEACAM22P SLC26A8 SCAI RP13-198D9.4 PCDH11Y LASP1NB LRMDA FRMPD1 ZBTB3 RP11-586D19.1 CRX NLRP8 PCDHGA6 CRIPTO3 HINFP PKD1L2 CREG2 NLRP12 MYL10 ZNF716 SNX29P2 RP11-646I6.3 WHAMM BCL2L14 SLC24A4
BRDT DFFB GPALPP1 IGHVII-30-43 AP4S1 SFI1 MIR9-1HG CYB5R5 IFT22 ZNF70 RP11-1348G14.1 CASP16P RNF125 AC111200.2 SLC16A10 AC016712.1 KCTD19 RP11-252A24.2 CHST12 IGDCC3 MTCO1P25 CCNB3P1 SLC47A1 ODAPH TMEM192
DRAXIN ZNF675 TSPAN10 C8orf74 NKAP PRR23C DLEU1 CEP112 LRRC36 DET1 ZNF583 ZNF345 RP11-44D5.1 GTF2IRD2 KCNA7 PPP1R27 ZNF329 RP4-701O16.5 SAR1B WDR31 PIGP CCDC163 ZNF738 SMG1P7 NR5A2
TMEM266 FBXO24 FAAP24 ATP6V0A2 HRH4 SMIM31 MDS2 SETDB2 RP11-153I24.5 RP11-483G21.3 OPRD1 ZNF724 RNF115 ZNF791 ACTG1P9 IL10 DPY19L2P2 C17orf75 CFAP221 LINS1 ZNF546 SLC25A33 ZNF829 NME6 CCDC125
TCEANC2 TLCD2 MANSC1 DTWD2 ZNF506 TYW5 ZRANB3 MPLKIP MCF2L2 RHBG LYRM4 ZNF891 ZNF620 CNKSR3 KCNG4 MAST1 HDIP1 CNBD2 GRIK2 TPTE2P2 RASEF XXBAC-BCX105G6.12 C2orf92 CSPG4P12 PABIR3
LRRC37A9P DGKB MOBP NPFFR1 CTB-134H23.3 CHRNA7 FOXL2NB GALR1 CACNA1A ZNF567 MYOZ3 SCN3B AKAP5 ZNF844 TCERG1L CHRNB4 PCDHB1 RP11-1016B18.1 SLC4A5 INMT OR1AB1P ASB18 SLC25A42 PMCHL1 CELA2A
